Gene set: cutaneous leishmaniasis
Species: Homo sapiens
Database: Harmonizome dataset DISEASES Text-mining Gene-Disease Association Evidence Scores
Description: A leishmaniasis that involves skin infection caused by Leishmania species, resulting in one or more cutaneous lesions. (Human Disease Ontology, DOID_9111)
Set type: disease
Association: gene-disease associations from automated text-mining of biomedical literature
Measurement: association by text-mining

Genes (129):
CD4 LONP1 PGD IL4 NELFCD IL10 PKD2L1 GPI TNF MON2 FOXP3 RRAGC G6PD GZMA WDR83 GSX2 TLR9 FCER2 TLR4 TLR2 IFNG RACK1 GZMB GSX1 IL2
CCL3 CXCL10 CD40 DDX24 NT5C CCL2 CCR7 STAT4 CD86 LMTK2 RHOQ TGFB1 LTA ABCB6 APOE GALP TSPO IL1B LMLN CD69 CD209 CTLA4 TLR7 SLC11A1 FASLG
LHCGR EML1 CSF2 CD68 IDH2 CLEC4M CD79A SERPINH1 ARG1 CCL8 SOCS1 CXCR3 PEPD IRF1 IL1A CCL7 ICAM1 CCL4 CD80 UCN2 PGLYRP1 TCHH TAS1R1 SLC29A3 NOS2
IL5 LYZ ICAM3 VIP CD83 IL13 CD244 ATP6V0A1 ESPN CXCL2 FCN2 SERPINB8 ITGAL PRKCZ ACAP3 LTB CD1B CXCL9 MT2A CXCL3 PIK3CD CFAP74 THEM5 ANXA5 TMPO
TREH PDXK IL2RA NPS TNFSF10 CTSL CCL11 MGAM KRT4 GPT IL3 ITGAM PNP RORC NOL3 ASNS NPY CD276 TAC1 FDFT1 CCL17 MAP3K20 ACOT7 DHODH CCL4L2
KLHL27 TBX21 PIDD1 CCL4L1
